Organism: Mus musculus
Source: miEAA, NPInter mature

microRNAs (1):
- mmu-miR-187-3p

microRNA set: NONMMUG021767
